# testicular germ cell cancer

Organism: Danio rerio
Source: Alliance of Genome Resources disease annotations
Evidence codes: TAS traceable author statement

A testicular cancer that has material basis in germ cells.

Associated genes (1):
- dnaaf1 (dynein axonemal assembly factor 1): implicated, TAS (hu255H) PMID:27996046

Identifier: DOID:5557
Synonyms: germ cell tumor of testis; malignant testicular germ cell neoplasm
Parent terms: is a germ cell cancer; is a testicular cancer
